Organism: Nakaseomyces glabratus CBS 138
Source: Gene Ontology annotations
Aspect: biological process
Evidence codes: IEA electronic annotation

Genes annotated directly (1):
- YDJ1 (type I HSP40 co-chaperone YDJ1): acts upstream of or within, IEA

Further genes annotated to more specific terms (2):
CAGL0H07315g, UBP3

GO term: cytoplasm protein quality control
The chemical reactions and pathways resulting in the breakdown of misfolded proteins in the cytoplasm, which are either targeted to cytoplasmic proteasomes for degradation or protected by chaperones to shield thermosensitive proteins from degradation until conditions allow disaggregation and refolding.
Identifier: GO:0140455
Parent terms: is a protein quality control for misfolded or incompletely synthesized proteins
Child terms with annotated genes: cytoplasm protein quality control by the ubiquitin-proteasome system (2)
